Kinase: PRKD2 (protein kinase D2)
Species: Homo sapiens
Database: KEA3, Cheng.KSIN library
Content: kinase-substrate interactions compiled by Cheng and colleagues

Substrates (6):
PI4KB, PKD2, RIN1, SSH1, HDAC5, MARK2
